Organism: Drosophila melanogaster
Source: TargetScan Fly 7.2
Method: predicted from conserved seed matches in 3' UTRs; 8mer sites are usually the strongest, then 7mer-m8 and 7mer-A1

Predicted targets whose best site is 7mer-a1 (23):
FER, toc, cue, Elal, CG16700, CG30281, Tgi, Spn, CG12084, mnb, CG43393, CG15894, Mid1, Vps4, CG6276, Fhos, CG9922, Lmpt, Dop1R2, brwl, Csk, CG6051, side

Predicted targets whose best site is 7mer-m8 (45):
Apc, B52, bbg, CG10175, CG10543, CG11634, CG12506, CG1288, CG13282, CG14131, CG14435, CG17068, CG3793, CG4049, CG43658, CG4374, CG46315, CG6424, CG9636, Cyp12d1-p, ems, Gapvd1, Gdap2, GlyT, INPP5E,
insc, Isha, lig, lilli, mamo, mei-P26, nej, nerfin-1, nSyb, Pp2B-14D, ps, Rbp, Rgk3, RhoGAP68F, Shaw, shn, side-VI, tay, vig2, vri

Predicted targets whose best site is 8mer (63):
asun, Atg1, Atx2, bic, bru3, bsd, Cbl, CG10631, CG12054, CG14971, CG1636, CG17807, CG31122, CG32100, CG32767, CG33639, CG43341, CG43394, CG43739, CG45086, CG5510, CG9837, Col4a1, Cyp4s3, dpr15,
Dyrk3, eIF4G2, elgi, enc, flw, Gfrl, glec, Glo1, GluClalpha, Hr38, Hsp60A, Klc, lili, mrt, Ntmt, OtopLa, oxt, par-6, pes, Polr3K, rgn, RhoGAP92B, Rnf146, rost, SCaMC,
sdt, sky, slf, SMC3, smo, Sou, SPARC, sr, Su(Tpl), TfIIFbeta, tmod, twf, usp

microRNA family: miR-994-5p/2500-5p
